Organism: Homo sapiens
Source: CellMarker 2.0
Tissue: Blood
Condition: normal

Marker genes (3):
- CD3: experiment (PMID 26453327)
- CXCR4 (C-X-C motif chemokine receptor 4): experiment (PMID 26453327)
- PECAM1 (platelet and endothelial cell adhesion molecule 1): reported as CD31; experiment (PMID 26453327)

Cell type: Angiogenic T cell, Blood
Cell Ontology: CL:0000084
Papers: Effects of aerobic interval training and continuous training on cellular markers of endothelial integrity in coronary artery disease: a SAINTEX-CAD substudy. American journal of physiology. Heart and circulatory physiology 2015 (PMID 26453327)
